Organism: Homo sapiens
Source: GTRD 20.06
Method: at least one ChIP-seq meta-cluster of the factor in the promoter, -1000 to +100 bp from the transcription start site

Bound genes (132):
- AC009961.1
- AC015908.4
- AC083880.1
- AKAP11 (A-kinase anchoring protein 11)
- AL118558.3
- AL133372.2
- AL133551.1
- AL137802.2
- AL360012.1
- AL589739.1
- ANKFY1 (ankyrin repeat and FYVE domain containing 1)
- ARF3 (ARF GTPase 3)
- ASXL1 (ASXL transcriptional regulator 1)
- ATG4B (autophagy related 4B cysteine peptidase)
- BTBD10 (BTB domain containing 10)
- CBX3 (chromobox 3)
- CDK12 (cyclin dependent kinase 12)
- CHAF1A (chromatin assembly factor 1 subunit A)
- CIAPIN1 (cytokine induced apoptosis inhibitor 1)
- COASY (Coenzyme A synthase)
- COQ9 (coenzyme Q9)
- COX11 (cytochrome c oxidase copper chaperone COX11)
- CUL3 (cullin 3)
- DAGLA (diacylglycerol lipase alpha)
- DAZAP1 (DAZ associated protein 1)
- DBR1 (debranching RNA lariats 1)
- DCAF16 (DDB1 and CUL4 associated factor 16)
- DCHS1 (dachsous cadherin-related 1)
- DENR (density regulated re-initiation and release factor)
- DERL2 (derlin 2)
- EGLN3 (egl-9 family hypoxia inducible factor 3)
- EIF5 (eukaryotic translation initiation factor 5)
- ENSG00000233396
- ENSG00000258038
- ENSG00000260018
- ENSG00000267618
- ENSG00000270136
- ENSG00000272822
- ENSG00000280266
- ERCC6L2 (ERCC excision repair 6 like 2)
- ERCC6L2-AS1 (ERCC6L2 antisense RNA 1)
- ERGIC2 (ERGIC and golgi 2)
- FAM135A (family with sequence similarity 135 member A)
- FBXL5 (F-box and leucine rich repeat protein 5)
- FCMR (Fc mu receptor)
- FHL1P1 (FHL1 pseudogene 1)
- FP565171.1
- GFI1B (growth factor independent 1B transcriptional repressor)
- GPATCH3 (G-patch domain containing 3)
- GPR137 (G protein-coupled receptor 137)
- GRK4 (G protein-coupled receptor kinase 4)
- HNRNPA2B1 (heterogeneous nuclear ribonucleoprotein A2/B1)
- HSD17B6 (hydroxysteroid 17-beta dehydrogenase 6)
- IREB2 (iron responsive element binding protein 2)
- LINC02281 (long independently transcribed non-coding RNA 2281)
- LOC124904631 (U1 spliceosomal RNA)
- LOC124904634 (U1 spliceosomal RNA)
- LRSAM1 (leucine rich repeat and sterile alpha motif containing 1)
- LTBP3 (latent transforming growth factor beta binding protein 3)
- LUC7L2 (LUC7 like 2, pre-mRNA splicing factor)
- MAP2K2 (mitogen-activated protein kinase kinase 2)
- MARCHF7 (membrane associated ring-CH-type finger 7)
- MBTPS1 (membrane bound transcription factor peptidase, site 1)
- MDH2 (malate dehydrogenase 2)
- MICOS10 (mitochondrial contact site and cristae organizing system subunit 10)
- MICOS10-DT (MICOS10 divergent transcript)
- MRPL57 (mitochondrial ribosomal protein L57)
- MTMR8 (myotubularin related protein 8)
- NCAPG (non-SMC condensin I complex subunit G)
- NCOA4 (nuclear receptor coactivator 4)
- NOP14 (NOP14 nucleolar protein)
- NOP53-AS1 (NOP53 antisense RNA 1)
- PKIB (cAMP-dependent protein kinase inhibitor beta)
- PLEC (plectin)
- PLEKHG4 (pleckstrin homology and RhoGEF domain containing G4)
- POU2F3 (POU class 2 homeobox 3)
- PPP4R3B (protein phosphatase 4 regulatory subunit 3B)
- PPP4R3B-DT (PPP4R3B divergent transcript)
- PRDX1 (peroxiredoxin 1)
- PSMD5 (proteasome 26S subunit, non-ATPase 5)
- PTPN4 (protein tyrosine phosphatase non-receptor type 4)
- PURA (purine rich element binding protein A)
- QRICH1 (glutamine rich 1)
- RAD51D (RAD51 paralog D)
- RBM39 (RNA binding motif protein 39)
- RBPJ (recombination signal binding protein for immunoglobulin kappa J region)
- RNF167 (ring finger protein 167)
- RNU11 (RNA, U11 small nuclear)
- RNU4-1 (RNA, U4 small nuclear 1)
- RNU5E-6P (RNA, U5E small nuclear 6, pseudogene)
- RNU5F-1 (RNA, U5F small nuclear 1)
- RNVU1-15 (RNA, variant U1 small nuclear 15)
- RNVU1-19 (RNA, variant U1 small nuclear 19)
- RNVU1-26 (RNA, variant U1 small nuclear 26)
- RNVU1-28 (RNA, variant U1 small nuclear 28)
- RNVU1-3 (RNA, variant U1 small nuclear 3)
- RNVU1-4 (RNA, variant U1 small nuclear 4)
- RNVU1-6 (RNA, variant U1 small nuclear 6)
- RPL12 (ribosomal protein L12)
- RPL17 (ribosomal protein L17)
- RPL17-C18orf32 (RPL17-C18orf32 readthrough)
- RPS19 (ribosomal protein S19)
- RPS6 (ribosomal protein S6)
- RPS7 (ribosomal protein S7)
- SCAMP5 (secretory carrier membrane protein 5)
- SEC62 (SEC62 preprotein translocation factor)
- SEC63 (SEC63 protein translocation regulator)
- SKA3 (spindle and kinetochore associated complex subunit 3)
- SLC12A2 (solute carrier family 12 member 2)
- SLC12A2-DT (SLC12A2 divergent transcript)
- SLC25A11 (solute carrier family 25 member 11)
- SLC25A4 (solute carrier family 25 member 4)
- SNORD118 (small nucleolar RNA, C/D box 118)
- SNORD13 (small nucleolar RNA, C/D box 13)
- SNORD58B (small nucleolar RNA, C/D box 58B)
- SPPL3 (signal peptide peptidase like 3)
- SQSTM1 (sequestosome 1)
- STRIP1 (striatin interacting protein 1)
- STXBP4 (syntaxin binding protein 4)
- STYXL1 (serine/threonine/tyrosine interacting like 1)
- TAOK1 (TAO kinase 1)
- TIPIN (TIMELESS interacting protein)
- TMEM18 (transmembrane protein 18)
- TMEM209 (transmembrane protein 209)
- TSPYL6 (TSPY like 6)
- TTI2 (TELO2 interacting protein 2)
- TUBGCP5 (tubulin gamma complex component 5)
- UBE2I (ubiquitin conjugating enzyme E2 I)
- UHRF2 (ubiquitin like with PHD and ring finger domains 2)
- ZBED11 (zinc finger BED-type containing 11)
- ZNF850 (zinc finger protein 850)
- ZNF850-DT (ZNF850 divergent transcript)

Factor: ARHGAP35 (Rho GTPase activating protein 35)
